Organism: Drosophila melanogaster
Source: GTRD 18.06
Method: at least one ChIP-seq meta-cluster of the factor in the promoter, -1000 to +100 bp from the transcription start site

Bound genes (289):
Abcd3, Act5C, Ada2a, Agpat2, alpha-Man-Ia, Amun, AnxB11, aos, ap, Arc1, AspRS-m, asrij, asRNA:CR42254, asRNA:CR45481, aux, BEAF-32, Bet3, beta'COP, bin3, bip1, bnl, Brca2, c11.1, C3G, Cdc7,
CDK2AP1, Cerk, CG10011, CG10462, CG11034, CG11052, CG11638, CG11658, CG11755, CG11779, CG11790, CG12123, CG12177, CG12851, CG13114, CG13185, CG13484, CG13970, CG14435, CG14696, CG1513, CG15356, CG15362, CG15747, CG1663,
CG17328, CG1737, CG1785, CG18135, CG18766, CG2004, CG2765, CG2790, CG2909, CG30015, CG3021, CG3036, CG31516, CG31751, CG3223, CG3226, CG32436, CG32713, CG32795, CG32814, CG3638, CG3777, CG3862, CG3909, CG4036,
CG4042, CG4199, CG42306, CG42788, CG4291, CG43155, CG4360, CG43954, CG4572, CG4596, CG4612, CG4686, CG4949, CG5646, CG5815, CG6333, CG6428, CG6574, CG7231, CG7332, CG7369, CG7430, CG8034, CG8281, CG8531,
CG8765, CG9008, CG9084, CG9302, CG9393, CG9667, chic, Cipc, CR45716, CrebA, cry, csw, cuff, Cyfip, Cyp18a1, DAAM, Dab, Dcp-1, dgt2, Dmtn, Doa, dock, east, ec, eIF4A,
emb, Ero1L, escl, Exn, ey, FBgn0021818, FBgn0086047, FBgn0086080, FBgn0261353, FBgn0261381, FBgn0267912, Fdh, fend, Fkbp39, Flad2, Frl, fs(1)N, fy, Galphai, gb, Gbeta76C, Gint3, gpp, Gs1, hang,
hebe, heix, His-Psi:CR33805, HmgZ, Hnf4, hry, Hsc70-5, Idh3a, if, Indy, Inos, insc, IntS12, jar, Karybeta3, kdn, Klp10A, Klp3A, kraken, l(2)gl, l(2)k01209, l(3)04053, l(3)neo38, La, Lasp,
lncRNA:CR32027, lncRNA:CR44103, lncRNA:CR44740, lncRNA:CR44773, lncRNA:CR44966, lncRNA:CR45422, lncRNA:CR45463, lncRNA:CR45668, lncRNA:CR46085, lncRNA:CR46113, Lnpk, mahj, mbc, mdu, Mical, milt, mir-2493, mir-2501, Mks1, mlt, Mnr, moi, mRpL22, msps, Mst36Fa,
mt:tRNA:Cys-GCA, mt:tRNA:Tyr-GTA, mthl10, Nadk1b, nanos, NdufV3, nej, Nf-YA, Nf-YB, nrv1, Nulp1, Nup98-96, Oatp74D, org-1, Osi2, p38b, pbl, pcx, peb, pins, Pits, PKD, Pli, plum, pnut,
Polr2D, prg, Prosalpha2, Prp16, Psf2, PTP-ER, Pu, px, pyd, Ras85D, Rbp6, Reph, RfC38, rgr, RhoGAP18B, Rlb1, Roe1, RpL22, RpS15Aa, Rtf1, RtGEF, Rtnl1, sdk, sdt, Sec61alpha,
Sirt2, siz, sktl, sm, sncRNA:157, snRNA:U4:39B, Sox102F, Sox14, Sptr, SREBP, Srg3, ssp3, stum, Syx6, tai, tara, tea, TfIIA-S, Tgs1, Tl, Tmf, Top3beta, Tsp42Ed, Tsp42Ee, Tsp74F,
Ugt303B3, Unc50, Usp2, vir-1, Vm34Ca, Vps45, Vps53, w, wcy, wdb, wuho, YME1L, zuc, Zw

Factor: del (deadlock)
